Gene set: central canal
Species: Danio rerio
Database: FishEnrichr library Anatomy GeneRIF Predicted zscore
Set type: genes predicted for the term from their co-expression with genes already linked to it

Genes (32):
akap12b, amotl2a, ccdc80, cdo1, cyp26b1, ehd1b, fgf3, fgfr1a, fzd7b, gpc4, has2, hmx4, hoxb1a, hspb7, itga5, lama5, lamb1a, ltbp3, mmp2, mych, nppa, nppb, pthlha, rac1a, rock2a,
sfrp5, smtnl2, tdgf1, tgfb3, wls, wnt3, yap1
